Spasmodic dysphonia
Homo sapiens, Enrichr library Rare Diseases AutoRIF Gene Lists

Set type: genes associated with a disease
Resource: https://amp.pharm.mssm.edu/geneshot/

Genes (236):
ABO, ABR, ACD, ADA, ADM, ADRB2, AFM, AGA, AIP, AIRE, AMBP, AMT, ANG, APC, APP, ARC, ARG2, ARSA, ASAH1, ASL, ATM, ATP7B, ATR, BAD, BAG3,
BCL2, BCR, BDNF, BID, BMP2, BMP7, BRAF, C2, C3, C5, C6, C7, CAD, CAST, CCS, CD34, CD38, CD4, CD5, CD68, CD79A, CDK4, CFD, CHAT, CHIA,
CIC, CIDEA, CMAS, COIL, COMT, CORT, CPD, CRP, CRYAB, CSF3R, CTH, DBP, DPT, DSP, ECM1, EFS, EGFR, ELN, EMD, ERAS, ERBB2, ERF, ESD, F2, F3,
FES, FEV, FGF2, FLNC, FLT1, FLT3, FLT4, FOS, FRY, FUS, FXN, GAA, GAL, GALNS, GAN, GCG, GCH1, GDAP1, GFAP, GJB1, GJB2, GLA, GMPS, GNAL, GNE,
GPI, HARS1, HBA1, HGF, HLA-A, HP, HTT, IDE, IGHD, IK, ITCH, KARS1, KCNJ10, KCNK9, KDR, KIT, KL, KMT2B, KRAS, KY, LAT, LCT, LGALS3, LPL, LSS,
LTA, LTB, MAG, MAL, MARCO, MARS1, MATR3, MDM2, MFF, MGA, MIP, MKI67, MLANA, MMD, MMUT, MOS, MPL, MPO, MSC, MSN, MTM1, MUSK, MVD, MYOT, NAPB,
NEB, NF1, NF2, NGF, NIN, NODAL, NOG, NOTCH3, NPS, NRAS, NRP1, NSF, NTS, NUCLEOLIN, NUMB, OAF, OMD, OTC, PABPN1, PGC, PGD, PGF, PIGA, PIP, PLEC,
PMP22, PNN, POLE, POLG, POMC, POR, PRKCG, PRKN, PRKRA, PSD, PTEN, PTGS2, PTH, PTS, RAN, RAPSN, REN, RHO, RYR1, SACS, SDC1, SDHB, SDHC, SDHD, SEPTIN9,
SERPING1, SLA, SLC1A2, SLN, SMAD3, SPTBN2, SRC, SRI, SRM, SSB, SST, STRAP, TARDBP, TARS1, TEF, TG, TGFB1, THAP1, TIA1, TLE5, TNF, TNN, TOR1A, TPO, TRH,
TSR1, TSR2, TTF1, TTL, TTR, TUBB4A, TWNK, VCP, VEGFA, VIM, VIP
